Organism: Homo sapiens
Source: ChEA3 tissue library, adipose
Content: genes co-expressed with the factor in samples of this tissue

Co-expressed genes (300):
RP11-762I7.5, SPEF1, SERPINH1P1, MSANTD3-TMEFF1, RPL7AP66, RPL3P2, RP11-64K7.1, SCDP1, TOX3, RP11-603B24.2, HSPE1-MOB4, GPX1P1, TUBBP6, AC016739.2, RPL7AP6, XPOTP1, TMEM238, RP11-574F21.3, IPO8P1, SYS1-DBNDD2, RP11-550F7.1, ABHD17C, IRX3, PORCN, ZNF513,
RPL5P8, PRX, FBXL14, TLE1P1, RP11-439L8.2, PDIA3P1, RPLP0P6, CNOT6LP1, CYP2F2P, EIF4A1P10, RP11-7D5.2, RPL4P2, HSPA9P1, EIF3EP1, EFNA3, RP11-700P18.1, ZNF625-ZNF20, NAP1L1P1, UBE2M, TMEM63B, RP11-717K11.2, RP11-548K23.11, NACA3P, UBE2D2, SLC25A5P1,
BRPF1, IPO13, XDH, EEF1A1P29, RPSAP53, ZC3H11B, EEF1A1P38, EEF1A1P24, KRT8P18, RP11-85G20.2, AC007318.5, RP11-364L4.1, CTC-471J1.10, PEBP1P2, EEF1A1P16, RP1-241P17.4, IRX1, TIAM2, RP11-267D19.2, RP11-39C10.1, EEF1A1P7, CDK7P1, EEF1A1P10, RP11-665C16.9, CTD-2287O16.1,
CTAGE11P, RPL7P57, PTBP1P, PABPC3, EIF5AP2, AC026271.5, HSP90B2P, RP11-168J18.6, RPL5P29, TCP1P1, EEF1A1P12, HLA-K, PKMP1, EIF4HP1, EEF1A1P15, IQCJ-SCHIP1, SNX6P1, RPL7P11, RPL4P4, HLA-G, AC016712.2, PIN4P1, B3GAT3P1, CCT5P2, AC078899.1,
RP11-154D3.1, RP11-350E12.5, RP11-90H3.1, RP11-286H14.4, SEPTIN7P7, EIF3LP3, HSPA1L, AZIN2, CTD-2102P23.1, NPM1P46, DCUN1D5, RPL7AP60, NACA4P, TBPL2, CTAGE1, NAP1L1P3, AC009413.2, RPL24P4, RP11-567G24.1, CNOT7P1, KRT19P1, CCT5P1, RP11-334L9.1, PFN1P1, PARP1P1,
HOXC5, RPS19P1, RP11-104D3.2, CTNNA1P1, RPS17P2, HNRNPKP1, RPL10P1, AC091654.7, RANBP9, ATP5F1AP7, CTC-448F2.3, RP5-854E16.2, MYT1, RP1-22N22.1, UBBP4, RPL17P20, TMPOP2, YWHAEP5, RPL10L, VPS35P1, SP3P, ELFN1, SBF1P1, ASAH2, RP11-389O22.4,
RPS4XP19, RP11-369G6.2, AHCYP7, RP13-75G22.1, RP11-296A18.5, RP11-215P8.1, PPP1R14BP2, UBE2F, IMMTP1, CTB-52I2.4, RP11-347H15.2, EEF1A1P17, RP11-321N4.5, RP11-759L5.2, CYCSP48, RANP5, CTD-2122P11.1, AC068137.13, RANP6, TECRP2, NPM1P52, TUBB4BP2, BTF3L4P1, AC016716.1, RP1-136J15.5,
KRT18P43, DDX6P1, YWHAQP7, RYKP1, VTI1BP3, RPS8P3, IGBP1P4, RP11-77P16.1, RP11-343B5.1, HSPD1P8, AC064850.4, FOXJ1, DYNLL1P3, RP1-182O16.1, RP11-543B16.2, RPSAP31, BTF3P4, SETP1, RP11-641C17.1, OLA1P1, CTD-2061E19.1, RP3-514P16.1, RP11-30M20.1, ATP5F1BP1, ATP6V1E1P1,
RP11-440K22.1, AC017079.3, LARP4P, GYG1P3, RP3-406A7.3, CTB-85P21.1, RP3-417G15.1, AC125238.2, CTC-398G3.2, RP11-77I22.4, RP11-272G22.2, PCNPP3, RPSAP23, COX5BP1, RP11-458F8.3, EXOC5P1, PGK1P2, SEC14L3, RP11-829H16.2, RP4-775C13.1, RP4-580O19.2, BTF3L4P3, PROS2P, PA2G4P2, AC108039.1,
TBCAP1, PMPCAP1, VDAC1P5, CTD-2501O3.2, RPS4XP6, ST13P18, FOXF1, RP11-730G20.2, TMEM243, RP11-214N15.5, RBMXP1, EEF1B2P2, TUBAP2, CTD-2200P10.1, ENTR1P2, YWHABP1, RPS23P7, RP11-313E4.1, RP11-126D17.1, RP6-218J18.2, RP11-229A12.2, RPL29P24, TUBB8P6, RPS3AP22, RPL36AP6,
RP11-252I13.1, AC006445.6, AC114755.4, NPM1P6, RP11-379K17.5, RP1-317E23.6, RPS8P6, PSMC1P11, RP11-361A23.3, RPSAP25, RP11-356M20.1, EEF1A1P27, RP11-329A14.2, AC104076.2, RPSAP28, FKBP1C, HSPD1P7, HSPD1P1, MEMO1P3, HSPD1P2, RPL17P51, RP5-836E8.1, RP11-1012A1.7, RP11-447H19.1, RPSAP11,
RP3-406A7.1, RPL21P13, WDR82P2, SFTA3, RP11-481K9.4, CCT4P1, SEPHS1P4, RP11-204K16.1, CYCSP33, EEF1GP3, ATP5MC2P1, SNRPEP4, UBBP1, RPL31P11, RP11-147K6.2, RPL21P6, AC017081.2, SLC31A1P1, ARL6IP1P1, RPS4XP21, EIF5AP4, DCAF8L2, RP1-146I3.1, H3P38, RP1-3E10.2

Transcription factor: IRX5 (iroquois homeobox 5)
